Organism: Homo sapiens
Source: Enrichr library Elsevier Pathway Collection
Set type: genes taking part in a curated pathway
Resource: http://www.transgene.ru/disease-pathways/

Genes (33):
AKT1 BAD BCL11B BCL2 BCL2L1 CASP8 CD247 CD3D CD3E CD3G EGR1 FCER1G GRB2 HNF1A ID3 IL2 LAT LCP2 MAPK14 MAPK8 MYB NFATC1 NR4A1 PDPK1 PTEN
RORC SMARCC1 SOS1 TRA TRAC TRB TRBC2 ZAP70

Set: T-Cell Positive Selection and Neglect Induced Death
